# MEF2D

Organism: Homo sapiens
Source: Harmonizome dataset JASPAR Predicted Human Transcription Factor Targets 2025
Set type: transcription factor
Association: target gene-transcription factor associations predicted using known transcription factor binding site motifs
Measurement: association by computational motif search

myocyte enhancer factor 2D. This gene is a member of the myocyte-specific enhancer factor 2 (MEF2) family of transcription factors. Members of this family are involved in control of muscle and neuronal cell differentiation and development, and are regulated by class II histone deacetylases. Fusions of the encoded protein with Deleted in Azoospermia-Associated Protein 1 (DAZAP1) due to a translocation have been found in an acute lymphoblastic leukemia cell line, suggesting a role in leukemogenesis. The encoded protein may also be involved in Parkinson disease and myotonic dystrophy. Alternative splicing results in multiple transcript variants. [provided by RefSeq, Oct 2012] (NCBI Entrez Gene Database, 4209)

Genes (2500):
ZNF430, H4C15, H3C7, H2AC11, CTSC, FAM25G, FANCG, AKAP17A, TMEM225B, OR11H4, USP14, H2BC4, TRAPPC8, OR1L8, NLRP4, OR2T5, OR1B1, SLC44A5, MIER3, TPSB2, TLCD3B, TAX1BP1, CD163L1, CP, XRCC5,
CENPS-CORT, TVP23C-CDRT4, SNX31, OR6C1, OR4F17, PMEL, PHF24, FBN2, ZIM3, OR51L1, CD200R1, LILRB1, IDS, MCF2, DSPP, KLRD1, AKR1C1, API5, GID8, BPNT1, SPATA12, SLC7A8, FZD9, AGR2, SMG8,
PPP4R4, NPIPB9, MRPL15, TRIM43B, PSMD8, IGSF6, NXPE2, LRP12, ASB11, TRAF1, RGS18, SLITRK6, NEUROD6, OR4C6, HLA-DQA2, CYLC2, MAPRE2, DRD3, COL10A1, PLN, NT5C1B-RDH14, DEFB108B, DEFB113, TXK, ATAT1,
ERICH2, DGKB, SLC39A10, RPP14, HTD2, DEFB112, FMO4, SH3BP5, TOMM40, BCL2L14, ACTN4, PCNX1, SLC38A1, MAGEA9, IBA57, MYADML2, A2M, PCDHGA5, ASB14, SYTL5, OR6C76, SCHIP1, WDCP, PMPCB, PYDC2,
KASH5, SLC9A1, LRRC31, OSTN, SULT1E1, NLRP11, EIF2S3B, SERPINA3, CORO7-PAM16, OR2K2, CTAGE15, DRC8, H2BC11, COPS2, FKBP4, LRIT3, RRP1B, HLA-DQB2, EFCAB13, ANXA10, PSMA7, HRH4, ITLN1, SUMO4, SMIM30,
ZNF546, NAPSA, TARP, PRDM9, DHRS9, YY2, OR2L5, SPTA1, MUC7, TRIM64, OR8U1, TNFSF13B, OR2G6, LRRN3, CPAMD8, RAB11A, NPIPB3, NPIPB4, EIF3C, SELENOP, KRTAP25-1, TAS2R42, OR2A25, VEGFD, ERBIN,
UBE2NL, OR11H7, COL4A6, COL4A5, REP15, MRRF, SERPINI2, TIGIT, PRPS1L1, TRIM51, RIMBP2, BAAT, TMPRSS11D, MIURF, ABCB11, FDCSP, OR2M3, NPIPB6, CHRM2, PGCKA1, POLG2, ALG13, PLEKHA5, ABCB1, SERF1A,
SERF1B, PTHLH, MMP12, RNF43, HMGCL, PCDHA8, GYPE, OR4L1, CAVIN4, RRAS2, MMP1, ARHGEF18, PRPF3, MAP1LC3C, SLC52A1, ARL9, SLC35G6, BABAM1, RAB3GAP1, TMEM191C, CFAP68, SYNPO2L, ASMT, EYS, DAZAP2,
SMIM31, TMEM39B, IFIT1, ECSIT, ZNF561, IFIT3, TPD52L2, ST3GAL4, SPAG4, CDH11, FRRS1, COL5A2, LIPC, SPATA31C1, SERPINE3, SOCS2, OR4S2, PSMC2, OTOR, UBE2I, CDSN, ECT2L, PDE4DIP, PRKDC, MCM4,
MYOM1, OR4K17, PIK3R4, PCDHA6, MTO1, CPA2, ERICH5, GJA9, IL4, TMSB10, DOC2A, LRRC28, TTC23, EFCAB9, KCNH8, OR4C5, RAB43, RPS9, S100PBP, FKBP1B, HMOX2, PTPRA, TRIM68, APOL5, MARCHF2,
OPN3, EFCAB11, TDP1, SLC5A7, CD84, CTAGE8, HECTD2, PMS2, GPHN, PPRC1, BRSK1, CEP97, POLR1B, CRYGS, OR2L2, CTSV, NEUROD2, OR5AK2, MLPH, ARHGEF33, RBM46, CLEC1A, KLRC3, WFDC11, CEMIP2,
PCDHA10, LDLRAD4, CUTC, BCL11B, EID1, MAP2K5-DT, TXLNA, PCDHGA9, CRYBA1, ANO3, OR5K1, PFKM, SLC18A1, CD163, SPINK6, OCIAD1, KLHL20, TRAPPC3L, AS3MT, DYNC2H1, MROH9, MYRFL, OR5M3, AGXT2, ABCA10,
RPS27A, DYTN, AGR3, RPS27, ARHGEF6, TASL, SRR, MTRFR, MSR1, OTOGL, ATP6V1G3, CRLF2, SMIM18, AKAP14, HSD3B2, GTF2E2, ABCB5, OR5B12, AMELX, RBAK-RBAKDN, CREB3L1, MAGOHB, F13B, CC2D2B, KRTAP19-6,
FOXN3, NIPAL3, TTC39C, IL33R, IL18R1, MYF6, WWP2, RNF138, RBBP6, MPZ, OR2W3, CRYM, TMEM174, SNRNP200, TAS2R10, OR6C70, THBS2, NFATC4, FPGT-TNNI3K, DCAF13, F9, TLR1, OR2L3, SIKE1, ZSCAN32,
NSRP1, OR10G4, PTP4A1, GLIPR1, SOSTDC1, CLRN3, OR2A12, TAAR1, THEMIS, COL6A5, MAP9, ANTXR2, ASB4, ANGPTL3, PARPBP, NUP37, ABHD13, LDLR, SPMAP1, LRRC70, AOC2, PCDHA3, CDH17, OR1Q1, FGF12,
DEFB128, CLEC2A, OR4P4, MNDA, TMOD4, TMEM40, OR51E2, OR51C1, RTCA, OR5K2, RMDN2, LRRC53, GTSF1, NIPSNAP3B, G3BP2, SPINT2, EI24, PSMA6, PRR20E, OR10C1, FKBPL, KCNJ9, GUK1, TAL2, ZNF623,
FBF1, YEATS2, NPIPB12, TM4SF20, LRRTM4, CCDC18, MSANTD5, OR11A1, MEIOB, DMRTA1, ADGRE5, CDCA4, PIF1, CLPSL2, ANXA2, AAR2, EIF4B, ESS2, MAGIX, IFNA1, GOLGA1, FBXO27, MRPL37, MTDH, SLC35C1,
PLEKHM2, APOBEC3F, SPNS1, DEFB131B, NPIPB11, EPCAM, DEFB107B, USP26, TRIP4, PCLAF, OR4D9, UTP11, OR1L1, SMPX, KMO, ACY1, CGAS, OR8G5, LEUTX, ITIH2, CORT, RERG, MYL1, OR52A5, AMHR2,
SCNN1D, FBXO40, MPHOSPH9, RPGRIP1L, IL31RA, RPL38, GARS1, ALDH3A2, TNFSF15, RPL41, DNAJB6, CD4, EIF1AY, TBC1D32, AIFM2, HSD17B2, ZNF761, FLG2, P2RY12, CNOT6, TRMU, IL32, ZRANB2, FFAR2, ARHGAP8,
OR4C11, TCEAL9, GRN, MST1R, COQ10A, EXOSC3, CYLC1, CDRT4, ZNF292, CXCR1, MS4A12, RPS6KA6, CCDC172, TMLHE, STX19, KCTD18, AIMP2, TTPAL, TSPAN3, MED13, PCYOX1, DIDO1, TSACC, SLC46A1, AMPD1,
SLC35F6, CENPA, VN1R1, TMEM209, ZNF507, PCDHGA12, PRDM7, CCDC200, CFHR5, TSPAN32, ECD, IFNB1, OR8J2, INSIG2, LETMD1, OR4C13, GORAB, ARHGAP11B, LPO, TMEM202, BUB1B-PAK6, KRTAP20-3, MRPS35, SRP54, AASDHPPT,
CRYAB, RNF7, ZNF275, PCDHB7, ZNF451, ADCK1, INPPL1, HOOK2, SERTM2, RAB5A, EFHB, CCDC54, GPR34, PRAMEF26, PRL, MRPS17, SHOC1, NCOA7, NCMAP, EXTL3, PLPP6, FMNL1, CSTA, TTK, OR11H2,
COA6, ZNF706, TAS2R13, MBD3L5, ATP11C, CTSK, TINAGL1, COX6B1, SGK3, VN1R5, COIL, CFAP73, VRK1, OR1E1, PGLYRP2, SKAP2, MPV17, SYT17, IFNL1, PCDHA5, DGKH, WNT16, BTN1A1, PPP1R15A, CFI,
ARHGAP11A-SCG5, ZNF726, PKHD1, TNRC6B, NXPE1, ZNF705A, IFITM2, OR8D1, DDR2, MED20, GPT2, WDR41, OR4Q2, CDC14A, ZNF577, PCDHA7, NMUR2, OR8A1, OR6Y1, CCDC169-SOHLH2, ZNF484, C1QBP, PDE1A, KIR3DL3, ZBTB10,
DUSP21, CYP7A1, OLR1, PALLD, TOR1AIP1, MYH8, CLEC2D, ARHGEF9, ZMYND11, SPRR2E, RASGRP3, RPL21, RBPMS, PDK2, SLCO1B3-SLCO1B7, MYCN, MT1B, FIBIN, RANBP3L, TMEM207, EPYC, KIR2DS4, IFNA2, OR1E2, NANOS3,
PCDHA1, CCDC150, TMEM217, TMEM217B, PBLD, MRAP, CD53, IL26, GAP43, ST18, LINC02610, CYP4A22, PNPLA7, GALNTL5, DDHD2, DDB2, ASB17, PPARGC1A, OR2C3, PDHA2, OR2AJ1, BLNK, MAT2B, DHX37, PCDHB4,
AGBL3, NDEL1, ZNF286A, MPV17L, TMEM31, JCAD, ARL13A, FAM117B, GPR82, OR13F1, SLC39A8, KCNRG, TBC1D22B, LMNTD1, TRPC6, TRPA1, ADAM7, OR6C74, CTNNB1, ADAM28, CENPO, XTBD1, RAG2, LRRFIP2, OR2D3,
ATP1B2, MGP, CFH, OR5H15, ARHGEF2, ANKRD44, FCRLA, CAPNS2, MIX23, CUL4B, NREP, GALNTL6, CDH18, CWF19L2, LZTS1, RNLS, OR5H6, CHMP7, NME5, TCEAL7, MRLN, GKN2, MALSU1, ACKR4, KRTAP22-2,
KRTAP24-1, OR5K3, ZPBP, SMLR1, CR2, PRH2, RUNX2, BAZ2B, ZSCAN25, OVCH2, PCGF6, PCDHB10, MED12, CHORDC1, LRRC52, OR5P2, RASSF3, PIGB, INPP4A, ZNF557, MBD3L3, LIG4, PRR23D2, TAS2R8, TNIP3,
CRB1, GPRC6A, UTP15, KLRF1, ZACN, HSD17B13, OR12D2, RFPL4AL1, NOX3, CCDC39, BTN2A2, FSHR, PCDHB8, TERB2, TAB2, CHGA, OR8H1, ARHGEF10, MRPL47, NDUFB5, BTLA, HMSD, GUCY2F, ADAMDEC1, OR14C36,
KRTAP4-3, TRO, SPIC, XAGE2, CRIPT, PTPN2, ATP6V0D2, ZNF502, ZNF705B, SMUG1, TLR6, CDK15, OR8H3, POTEF, OR4D6, TSHB, GRIA1, GNAI1, KAT14, DCLRE1A, NHLRC2, TSHZ1, ARHGAP15, SLC9C2, NSF,
CBLL1, OR5A2, ZNF217, LMO7, OR6B1, GAPT, STK31, UBE2Z, OR5M8, PFKFB1, CLDN14, BRINP3, ERP27, NPRL3, TRIM42, BZW2, ARTN, ZKSCAN3, GPSM3, IQCE, SLC38A3, JCHAIN, MUC20, EFHD1, OR8B4,
ALDH4A1, SLC2A3, TCEAL2, TARDBP, WASL-DT, LIMK1, BTBD16, DKK2, ZNF843, ACOT4, PHGDH, SEC24D, UBOX5, SCGB2A1, PLPPR5, GARIN6, GABPB2, RPS21, PIGL, SULT1C4, RMND5B, CASQ2, GTF3C6, PWWP3A, ZNF586,
MAGEA8, PLSCR2, ZNF492, SNAPIN, PAK4, C3AR1, TRIM39-RPP21, RPGRIP1, DUS2, PLCD4, PP2D1, OR2H1, MBLAC1, SPDYE18, METTL2A, NYX, MAVS, MEPCE, AP5S1, NEIL2, KLB, F2RL1, CLASRP, CTSB, SLC11A1,
CATIP, SAMD9, GRIA2, MAGEB16, GPR171, KHDC1L, ZNF66, PCDHGB1, IL10RA, HYAL4, SPDYE8, TRIM58, LIPM, TRIM59, PABPC3, ITIH1, ERVV-2, HLA-G, UTP20, ZNG1E, MAGEB1, EPB41L1, DDX19A, NOL11, OR5C1,
MPG, CRTAM, TIRAP, OR2B6, MICA, TTC1, LDHC, KLHL40, GPATCH1, OR56B1, LGMN, ARRDC3, CYP2C8, ANKRD6, TMPRSS4, OR10A6, MYH14, ZNF460, TRIM2, CDK8, PSEN2, MS4A3, SPDYE16, TGM7, OSCP1,
CRYGA, ORM2, NBPF3, FAM3C, C1GALT1C1, ANKRD46, TAF5, SAGE1, ERLIN2, OIT3, CLEC4C, GLT6D1, GPR142, MYCT1, DAPK1, SPATA31A3, KRTAP21-3, OR52N4, B3GNT5, GPR19, BCAP29, ECM1, PLCB1, TSPO, PPP6R3,
CHTOP, ZNF718, SMIM33, UNC45A, FIP1L1, OR7C2, PRB3, SCN2B, KLHL38, DDR1, CCNY, TRIM56, IL22RA2, CDH15, OR13A1, RBL1, COQ5, GLIS3, ATCAY, TAF8, CCND3, TMPRSS2, CREG1, CGNL1, IGBP1,
OR51I2, RSPH9, ZNF213, RPL11, KPNA5, PLA2G4C, CLDN10, SCN3A, KRCC1, PRAMEF2, MRPS10, AP1S1, STEAP1, MX1, OR6C68, SYNPR, ZRANB3, GJA1, SLC7A9, SNX11, DYM, ERCC4, EVI2B, OR52M1, LEMD3,
PRAMEF14, PRAMEF13, KCTD20, PXT1, GALP, MORN5, OCEL1, FSD2, TMEM14C, CFLAR, IGFL4, MS4A1, CDC42, KLHL36, FYRD1, ZNF700, SMPDL3B, TGIF2LX, SCNN1B, TGIF2LY, GTF2H4, UHMK1, REXO5, ATAD1, NSUN7,
CCDC28A, PBRM1, FAM177A1, ZNF687, EIF5AL1, UBE2V2, NDUFA6, RDH8, RPL10L, KLRC1, SPANXA2, FBXO8, ZNF92, GNG10, MAGEB10, RHBDD1, TAB1, HTN1, GCNT1, KCNMB3, ADH7, SEPTIN8, STYXL2, GLYCTK, CDYL,
HLA-DRA, ARF6, HVCN1, PLAC1, NUP42, OR7A17, CLCA4, OR52E4, CDC42SE2, HNMT, GNL3, SORBS3, SSX5, NOSTRIN, TMC1, MEF2C, CEP44, ZNF93, NPIPB13, TAS2R50, CIMAP3, FAM13B, DYNC1I1, RBM7, VSTM2A,
ATP6V0A1, ORM1, FOXF2, GLE1, GABRA1, TYRP1, AP1M2, HSPA5, MAP3K19, TLCD5, ODAM, DDI2, MUL1, LYZ, LDHA, ZFAND2B, KHDRBS2, FLYWCH1, NFKB2, GFRAL, SMIM19, SRARP, MRPS27, SEPSECS, TNFSF8,
CPM, KNSTRN, SLC25A15, AHSP, EFCAB3, CATSPER2, HTR3E, ALDH1L2, KAT7, WASHC4, PFDN1, HOXC5, ACSM1, DEPP1, DEFB134, SH3BGRL, TDRD15, PTPN22, GPR85, HAUS1, ATP5F1A, PTCHD4, VNN2, CMKLR1, SPRR4,
CWC15, CCDC60, RNF114, UTS2, EDN1, TAFA1, ATG5, KRTAP20-2, MPP3, IL9R, NOBOX, UBE2E1, IRF2-DT, PMP2, ELMO2, CIITA, COPS3, OR9H1, DNAJC12, MRPS30, MUC22, TMCO2, ING3, IGFLR1, SUPT20HL1,
ADAM18, SPDL1, CASS4, LRRC3B, TRAF5, IL17F, INSL5, PFKP, FLG, SOCS4, TMIGD1, FOXR1, SDR42E2, TRMT11, GUCY2D, MAGED2, OR4K14, ACTR3B, TRDN, LRIF1, CLEC2L, TIMELESS, RUNDC3B, MAGEB18, SMIM36,
IPO11, TANGO6, TBC1D23, PCDHA13, GFRA2, BYSL, GPX2, SMR3B, HSD11B1, PPFIA4, PTPRU, SLC25A46, SPON1, LRRC19, IFNA21, BBS12, SSX2B, KLK12, FUNDC1, AICDA, RFTN2, RAB40A, PSKH1, RHOJ, FBXO22,
TLR10, GJD3, OR5H1, KCMF1, PPIAL4E, MMADHC, SCAND1, SLC35F3, MAPK7, KANSL1, GPR65, ZNF564, ABCE1, GTF2H2, ZNF90, KIR3DL1, ZNF85, BIVM-ERCC5, BIVM, POGLUT2, TTLL13, CHRNA2, SLCO1A2, PRRG4, TEX14,
IGBP1C, NOL6, FZD2, AMY2A, OR52K2, OR5D16, ZNF681, BFAR, PARN, RYR1, MYPN, SFRP4, OR51D1, SSB, SPINK13, ZSWIM2, SLC10A2, HTR4, OR2B2, KRTAP19-3, ZNF33A, PTDSS1, USP6, TMEM198, NUBPL,
ANXA13, NECTIN3, STAP1, H2BC26, DEFB109B, H2AL3, OR4F29, OR4F21, OR4F16, HHLA2, RPS26, PNLIP, MAJIN, SSBP3, COMMD3, SGCA, ZKSCAN1, TIPARP, KIAA0408, SULT1B1, IDO2, CYB5R2, CDK12, DTD2, SLC25A44,
FSHB, OR6C65, NLRP2, PARP9, RRAGB, GLRA3, HLA-E, SLAMF7, OR4C12, PTRH2, GSDMC, CARHSP1, SLC9A9, CRISP3, SPATA16, DCTN5, PALB2, GOLPH3L, QTRT2, SLC26A7, RAP2C, KRTAP5-7, CFHR4, HLA-B, MRPL44,
H2AC25, OR10G7, DAOA, SLC7A13, OR10A4, SCN9A, GABRG2, RLIG1, PRRG1, TRIM69, TXLNB, SCN8A, XRCC1, MALRD1, ROS1, GPR21, OR2AP1, OR1A1, MTMR9, FRK, TP63, OPRM1, GABRR3, UBAP2L, RBMXL3,
HBS1L, CCNJ, ETDC, CCL3L3, CCL3, RSPH10B, LHFPL2, ABCC10, CNTNAP5, EHF, TSR2, COQ7, OR6C6, ZGRF1, MSANTD3-TMEFF1, ZNF75A, DYNAP, PNLIPRP3, STEAP1B, DNAJC16, GNG11, HIVEP2, VIT, LPCAT3, SMCO3,
SPOCK1, OR8J3, ACSL3, GNG2, TCEANC, H2AP, THSD1, EBLN2, PCDHGA4, OR14L1, ACCS, DSCAM, KRTAP4-6, KCNJ13, RFLNB, OMD, IFNG, SPRR2A, CNPY3, SYSRN, NOX1, OPRPN, TINAG, ROCK2, FKBP7,
FSTL5, KNL1, PGAP6, TENT2, CFAP74, CEACAM18, NECAP1, NNT, PODXL, FGFBP2, GOLGA7, MYO6, SLC4A5, SRSF3, CFHR3, AMOTL1, HSPA2, GKAP1, CD83, PPP3R1, GPX5, OR13C8, WWTR1, NSG1, ZNG1B,
VN1R2, KPNA6, OR2T8, TRAK2, WDR3, SAMD8, FAM184A, LIPF, CSN1S1, OR13D1, OR5T1, PCDHGA11, GBP6, OR5D14, FBXL22, LRRC4C, STEAP2, PGGT1B, DEFB104A, RBM23, NDNF, PCDHGB4, LZIC, NMNAT1, TNXB,
SEC24C, ASB15, SLC22A9, TM7SF3, OR11H1, S1PR1, AADACL2, GJB1, MCCC2, NBEAL1, ZNF486, MYH4, PTPRB, MFSD11, NLRP10, POLI, WDPCP, COL3A1, YJU2B, EQTN, SLC1A3, ANGPTL7, TMED6, TMEM165, ZNF800,
ZNF397, CTNNBL1, KLHL15, ZC3H15, WTAP, HEPACAM2, UGT2B10, OR2T1, OR2T12, ABRACL, CXCR5, ZNF317, MEP1A, TOMM7, MYT1L, DBF4B, BCHE, TET2, CFAP54, PHB1, SPIRE2, LINC02268, PKD2L2, PABPC1L2B, DNAAF4,
PPIAL4A, TRAPPC4, RPS25, H3-7, HLA-F, TMPRSS11E, FABP4, EGF, OR5W2, TCERG1, TM2D3, PDE8B, REEP3, BRIP1, SOD3, CLDN20, ANO5, CCN5, OR13C9, SPATA45, PELI2, CRIPTO3, CYBRD1, SLCO1B1, TDRD1,
SLC35A2, NUB1, MARVELD1, ISL2, NPEPPS, HLTF, BCL7A, AP2M1, UCN3, GNRH1, TRIM49D2, LGSN, HSFX3, SAMD9L, S100A9, CCDC179, KCTD3, ADGRF4, HNF1A, ENC1, GPR22, CCR5, OR4M2B, NCKAP5, RGS1,
SMIM17, IAPP, LURAP1L, OR51A7, CLVS2, CSPP1, DAB2, ABCA6, TNFSF18, LUZP1, RSPH4A, FGB, KRT222, TMEM178A, TPH1, TPD52L1, UGT2A3, SPATA31G1, CCDC30, SLC10A4, ZNF547, UBC, OR1J2, BARD1, ANGPTL5,
ATP5MGL, NME9, GBP7, PRPSAP2, MNS1, EVI5, BUB3, PPIH, MUC13, TRPS1, TERB1, SCG5, GCG, ABCA9, OR52E5, SEC16B, PIK3CG, CDKN1B, GNAT3, A1CF, CTRC, TRIQK, PCDH17, NOP10, SKA3,
RIC1, HPGDS, MAPK6, SNCA, B3GALT4, EMX2, RSRC2, ZNF578, IFT43, EPC1, SEC61A1, RAB3C, TRIM44, CAPN13, PIBF1, RBM33-DT, STAMBPL1, PATE3, TMEM156, EXD1, TACC2, CCL7, CD200R1L, FAM114A1, GOLGA8B,
TPT1, LARP7, SHOC2, SSR3, SLC31A1, PCDHGB5, BAHCC1, XIRP2, ASF1A, NCAPG, GCNA, CMC4, ZNF420, SEMA5B, PCDHB9, LAMP5, KRTAP13-3, IFI16, EPHX4, ZSCAN2, PYROXD1, STS, CHMP2B, LDHD, KRTAP13-1,
ZBTB9, ANKS4B, SLC43A3, CDH26, GALNT15, OR52I1, ZSCAN16, ZWINT, SLC10A5, OR6K6, ZNF483, ATF3, AHCYL2, SLU7, KRT26, OR2AG2, PTMS, ANKRD55, DDC, CREB5, RRP12, PGAM4, ZC3HAV1, LRRC37A2, NUDT19,
ZNF621, CASP12, NPNT, MTRF1, SAXO5, TRIM48, MINAR2, HEATR1, LEAP2, RFPL4A, PFKFB2, EPCIP, NTS, OR13H1, MYO1H, CADM2, OR1J4, RAB27A, PIGBOS1, IL13RA2, OR4A5, PCDHA9, ARMCX5, VGLL1, IFIT1B,
LCE3C, REC8, METTL6, THAP6, GUCY1B1, SLC30A8, ZBBX, TMC3, RBM15, PNKD, STARD5, SPX, PDPN, OR6A2, MAGEA4, IL36RN, LARP4, TRIM13, FGG, LMNB1, ATP5PB, SREK1IP1, KCTD4, PCDHB16, RDM1,
TTR, CLEC4A, BTAF1, MMP7, PDAP1, BUD31, TMEM71, TAAR8, HSF2BP, NR1H2, METTL4, NDC80, PPP2R3A, CYP1A2, OR2B3, CHPT1, A4GNT, SHOX, CYP4X1, ATXN3L, GHR, OR5A1, CHRNA10, CPNE2, EPAS1,
NANOGNB, TSPAN1, SLC25A3, MOGAT1, LAP3, PMM1, PDZD9, NIPSNAP2, FAM240A, PPP1R9A, CDC42EP1, CALCOCO2, CDC42SE1, LCN12, PDP2, SYNE2, GDF5, WFDC1, TAGLN3, THEM4, CPLX2, TMEM222, PKN1, FUT5, DYDC2,
TMEM120B, PPP1R42, NDP, RASAL2, OR1I1, ZNF69, EMCN, CSTPP1, H2AB1, H2AB2, RNFT1, UNG, RD3L, LHFPL5, DNAH12, KCNN2, NFX1, RPL26L1, PLEKHF1, SLC22A8, DNTTIP2, TNFRSF13B, DHX16, TBCEL, LINC02854,
ZNF713, BRS3, ATP6AP2, NFILZ, CDC5L, MED30, GJA8, SCIMP, CNNM1, CDY1, CDY2A, NIP7, CLCN1, POLE, RAB21, BRK1, NAF1, PLSCR4, SEMA6A, UFC1, NAV3, ATIC, LGALS3BP, CACNB3, TOMM22,
FUNDC2, MYLK4, PPP2CB, DCAF15, DCAF4L1, NCKAP1L, OR2A5, SLC35A1, GRID2, TMEM236, SERPINE1, ZNF845, PLAAT3, VWC2, MTERF4, SLC27A1, TAS2R31, RAD51AP2, COPS5, PCDHGB3, PNPO, KIF23, ATF7IP2, TRMT44, ITGB4,
RPP40, RAB26, FLT3LG, P3H2, GPRC5C, PEX14, CSTF3, CCM2, CFAP95, IFNA6, CAMSAP3, AXDND1, KCNN1, FZR1, PTDSS2, TMEM41A, BBC3, S100Z, KRT20, RNF26, OR5D13, TMEM214, SPATA31H1, CPB2, HTATIP2,
ZNF221, ZSCAN5C, THOP1, RPS12, SEC14L3, GPR107, EPHX3, ACTG2, CFAP91, METTL2B, OR5J2, NDUFA12, NIBAN2, BZW1, ARSG, USP13, RETREG2, CLEC20A, SUCNR1, KLK14, CATSPERG, ZW10, SLC5A4, COL15A1, FCGBP,
PARG, CSRP3, ADAD1, KRTAP10-11, HERPUD1, UGGT1, CYP27A1, MYH3, PDE6G, MMACHC, R3HDM1, M1AP, CEP55, CD200, VPS8, ZBTB37, PTCRA, TMPRSS9, B3GNT4, ARRDC2, OTUB1, IFNL2, OR6C4, TICRR, OR10H1,
ZFP69, OTUD6A, AKR1B10, KLHL12, OR6F1, PIAS2, STRIT1, SPATA21, NDUFA8, NQO2, ZBTB3, ST3GAL6, FGD2, TAF1C, CRYL1, KIAA1328, ENO2, CEP250, MAML1, RPS16, KLHL8, C4BPA, ZNF354A, H2AC4, PKIG,
DCUN1D1, CREB3L3, ACE2, CEPT1, FBXO9, PSMB1, WDR70, CTSF, CAPNS1, DDX53, ITPRIPL1, EP400, AKNA, GRPEL2, BTN3A1, NPBWR1, ITGB5, GIMAP5, TAGAP, OR9A4, MYH1, ITGAM, UST, AMPD2, CLCC1,
PLK4, ANKLE1, PRKAB2, SPHK1, ZDHHC17, EDARADD, GPR15, PGAP4, ANK2, FAM221B, OR2C1, NXF3, AHNAK, AKR1B1, GPSM2, PEX11G, CCT5, ATPSCKMT, CD101, WFDC13, GAPDHS, MCCC1, NOPCHAP1, SELENOI, CCAR1,
ZFP64, CACHD1, FLACC1, SAA2, E4F1, OTULIN-DT, DNAJC15, BIN2, COX7B2, SCML1, CNDP2, OR10A3, ANKRD53, FRAT1, CDR2, ZSWIM8, TEKT1, CDH19, ALG12, PIMREG, SPANXB1, RAB15, MAT2A, RPS21-DT, MAP4K4,
CGN, MRNIP, SERPINB6, RPTN, ANKRD37, NLN, NBEAL2, POMC, HOXA6, NEFM, PCSK2, SEC14L2, FBXO39, E2F4, LDHB, MRO, CCIN, SPDYE3, TAF7L, EIF4EBP3, PAFAH1B1, TM4SF18, ZCRB1, ARHGEF11, ANXA3,
ACP3, SIRT6, RPP38, ZNF527, STAP2, DNPEP, LSM12, BASP1, SEC23A, HACD3, GAS2L1, GMNC, GNAI2, TRIB2, SCAND3, COLEC10, ZNF225, CYSRT1, MYOZ1, BOC, PDE12, TRIM49C, NAA35, CDC73, SECISBP2L,
KRTAP22-1, CACNA1C, DOP1A, LGALS1, DMAC2, TLL1, HEXD, RNF13, STK32C, RPLP2, RBM10, ERRFI1, KLHL32, SYT1, MED21, SRGN, OTC, RPGR, TRIM43, TRIM49B, NBPF8, PGAM2, OPN1MW3, TUNAR, HMGN5,
SLC39A13, L3MBTL3, BMPR1A, SSU72L3, NKAPL, BCS1L, ANO6, MAGED1, SLC25A27, CYP39A1, PHF20L1, PDHX, KLRK1, PAX5, VAMP8, PLA1A, NMI, MS4A13, C1GALT1, KANSL3, FER1L5, YIPF1, LRRC37A3, PCDHA2, LCP2,
SNF8, SLC45A2, MKRN2, RRAD, FAM246B, CCDC182, CD55, ZNF619, SLC2A5, NKAIN3, GRIA4, SLC40A1, AKR1C4, FAM47B, GPM6A, RGS5, SEC14L5, LRRTM3, KLHDC8B, METAP2, IFT22, GLMN, ZC2HC1B, LYG1, VDAC2,
NEIL3, NAPEPLD, PGM2, FEM1C, COL19A1, RPAP1, CDT1, ZNF320, VASP, OR5T2, FAM117A, RAB33B, CD300LF, ZNF517, APOL6, SCGN, TP53I13, NRF1, FLVCR1, DPH2, XAGE5, CFHR1, FXN, TMEM248, FAM110B,
BCL2A1, CABLES1, ELK4, MEI4, KIRREL3, CD37, H2BC1, H2AC1, FYCO1, BICRAL, ARL14EPL, MRPL43, PRMT6, OR5H2, TUBA8, SLC28A3, CNIH4, TOX4, CNOT9, RHOF, ABI3BP, CAPN8, SERPINB10, SCCPDH, MESP2,
SLC4A4, JAM3, GUCA1ANB-GUCA1A, DIMT1, PIGG, ZNF721, TGIF2, ZNF444, OR2AT4, ATP1A4, HOXD11, PCMT1, ZNF143, RNF25, ATP1B4, SYCP3, MOSPD3, JADE1, CCSER2, RNF187, PACRG, WDR33, ZNF839, HIGD1C, PEX19,
SSX2, SSX3, HAO1, GRPR, ZBTB24, DPY19L3, SPINK9, CLCN3, MTERF3, UBE2D2, SCGB1D4, SLC30A5, HTR3C, FCGR1A, MS4A18, ACTL8, DYNC2LI1, UGT2B4, HTRA4, NCAN, RBL2, MSH6, OR4F15, NDUFA9, AKAP3,
ATP5MG, SNX21, TNNC2, ZNF613, MLANA, POLR2L, IZUMO3, CCDC107, GSE1, GBP5, POLR1F, FAN1, MPZL3, SPATA6L, DEFB125, GIPC3, SSR1, GTF3C1, ITGB1BP2, MCMDC2, WSCD1, HELQ, MRPS18C, TCTN2, CCSER1,
ZP2, B3GALT2, TSC2, CPA4, SLC39A5, LSM6, PTPN20, RBP7, POSTN, CTNND1, BTBD18, H2AC19, TNFAIP6, PGPEP1L, OR2AK2, LYVE1, TBL1XR1, FLAD1, GPHB5, VTA1, IL6, SLC25A31, PAPOLG, FBXL7, FBXO16,
LY6S-AS1, CRISPLD1, REG4, CCNL1, MUSK, HEATR5B, GPATCH11, CPT1A, ATP23, CDK16, SCPPPQ1, DDX5, OR6X1, CXCL13, XPA, SCYGR4, SOCS5, BCAS4, WFDC10A, CT55, NOP53, CRTAP, CASR, SCGB1D1, VPS72,
FAM135A, ZNF253, DDX56, IFNA5, TBC1D7, ABLIM1, POU5F1B, IRAG2, RHOH, ACADS, GNA15, CDKN3, EFCAB5, CXCL8, COMMD10, CLEC3A, IL21, SWT1, ZC3H4, SAE1, MYL4, GEN1, ZWILCH, BLK, ACTN2,
TAS2R19, PMS1, ZNF791, SLC15A5, EAPP, OR5M9, UFM1, SPC25, DSG1, ATG4C, HTR1E, FAM151A, SETDB2, CLSTN3, CCL18, NENF, LRIG3, STMND1, OAS1, ZFYVE9, ADHFE1, MBTPS2, CACNG1, EXD2, OR56B4,
TBXT, CCNT2, SLC31A2, GCM1, TAAR6, SPRR3, LRRN4CL, TMEM45B, BAX, JPT2, EBLN1, OR56A5, OR4K13, COPG1, KBTBD12, GARIN2, TAF13, NMS, PCDHA4, DLK2, DMAC1, SRGAP1, KRT10, AGO3, GALR2,
UGT1A1, KCNA4, ZNF695, DAAM2, MAMDC2, TYRO3, HESX1, APPL1, MS4A15, SPEF1, BNIPL, ATP6V1B2, ABRAXAS1, IFNK, IL18, RBM19, HMBS, FDX1, TAS2R39, SLC25A4, HTR2A, GORASP2, CLEC18A, CLEC18C, DMD,
PSMD10, KLRC4-KLRK1, BEST3, SLC25A45, NEDD8, NEDD8-MDP1, GMPR2, SRRM1, ZNF302, SCGB2B2, ZNF222, ZSCAN9, TNK2, MITD1, MRPL30, POMZP3, CYP27B1, USP53, SMR3A, GNAS, ARSI, MGST2, PPP1R9B, PSMB2, METAP1,
SCGB2A2, CTBP2, SLC25A26, GPX8, C8B, CCR5AS, OR3A1, KIR2DS2, RNASE9, ALOX15B, RPL28, UBR7, GON7, SPMAP2L, PLA2G1B, KRTAP9-8, KRTAP9-3, ZNF30, ZNF572, WDR5, OR51Q1, MYBL2, DCUN1D5, ZNF510, REEP1,
VMA21, GLYAT, ARHGEF12, LSM5, AVL9, CACNG2, WNT5A, APOBEC2, SUN3, TMEM138, HOXB5, GZMA, LUZP2, ACO1, POLH, ZBED11, RAPGEF4, SSU72L6, GDI2, H1-3, XPOT, SPAG16, FA2H, TBC1D8B, ETV1,
SMIM47, C1QTNF3, RNF146, DOK1, KIFC1, OVOL3, STK17B, KIAA0232, PDGFRL, N4BP3, RBM4B, ZNF79, UGT2B28, NUP155, OR5AL1, TFG, KLK13, EPN3, NEGR1, LCA5, NCOR1, USP20, RPS20, SUPT20H, RGS21,
MTRES1, AGAP4, MINK1, UNC5D, FAM177B, CFAP65, PRH1, TAS2R14, NECTIN4, HTATSF1, RPS23, OR9A2, H3C13, STON1-GTF2A1L, SSPN, RCCD1, OR2F1, H2BC13, ROPN1B, OR14K1, ZNF415, DDX17, FABP9, SRSF8, RLN3

Link: https://ncbi.nlm.nih.gov/gene/4209
